# mitochondrial chromosome

Organism: Candida parapsilosis CDC317
Source: Gene Ontology annotations
Aspect: cellular component
Evidence codes: IEA electronic annotation

A chromosome found in the mitochondrion of a eukaryotic cell.

Genes annotated directly (1):
- MGM101 (Mgm101p): located in, IEA

Identifier: GO:0000262
Parent terms: is a chromosome; part of mitochondrial nucleoid
